Organism: Homo sapiens
Source: Orphanet rare diseases and associated genes

Associated genes (1):
- MMP13 (matrix metallopeptidase 13): disease-causing germline mutation(s) (loss of function), PMID:24648384

Disease: Metaphyseal chondrodysplasia, Spahr type
A rare, genetic, primary bone dysplasia disease characterized by usually moderate, postnatal short stature, progressive genu vara deformity, a waddling gait, and radiological signs of metaphyseal dysplasia (i.e. irregular, sclerotic and widened metaphyses), in the absence of biochemical abnormalities suggestive of rickets disease. Intermittent knee pain, lordosis, and delayed motor development may also occasionally be associated.
Identifier: ORPHA:2501
Parent terms: is a Multiple metaphyseal dysplasia
